Compound: PD170522
Species: Homo sapiens
Database: Probes & Drugs

Targets (11):
- ST14 (ST14 transmembrane serine protease matriptase): biochemical pActivity 7.9
- KLK5 (kallikrein related peptidase 5): covalent; biochemical pActivity 8.2; cellular pActivity 8.2
- F10 (coagulation factor X): cellular pActivity 5.7
- PLAU (plasminogen activator, urokinase): cellular pActivity 7.2
- KLK8 (kallikrein related peptidase 8): cellular pActivity 7.0
- KLKB1 (kallikrein B1): cellular pActivity 8.3
- KLK14 (kallikrein related peptidase 14): cellular pActivity 6.6
- ELANE (elastase, neutrophil expressed): biochemical pActivity 4.8
- F2 (coagulation factor II, thrombin): cellular pActivity 6.4
- KLK7 (kallikrein related peptidase 7): cellular pActivity 4.4
- NGFG: cellular pActivity 5.8
